Set: DURVALUMAB
Species: Homo sapiens
Database: Harmonizome dataset DGIdb Drug Targets 2026
Link: https://dgidb.org/results?searchType=drug&searchTerms=DURVALUMAB
Set type: drug
Association: protein-drug associations by data aggregation and curation
Measurement: association by data aggregation

Genes (16):
- MSH2 (mutS homolog 2)
- MSH6 (mutS homolog 6)
- EDIL3 (EGF like and discoidin domains 3)
- MLH1 (mutL homolog 1)
- SEMA5A (semaphorin 5A)
- CD274 (CD274 molecule)
- PBRM1 (polybromo 1)
- ATM (ATM serine/threonine kinase)
- HLA-A (major histocompatibility complex, class I, A)
- SLCO1B1 (solute carrier organic anion transporter family member 1B1)
- GABRP (gamma-aminobutyric acid type A receptor subunit pi)
- ALK (ALK receptor tyrosine kinase)
- PDCD1 (programmed cell death 1)
- SMAD3 (SMAD family member 3)
- EGFR (epidermal growth factor receptor)
- IDH1 (isocitrate dehydrogenase (NADP(+)) 1)
